Organism: Homo sapiens
Source: Harmonizome dataset InterPro Predicted Protein Domain Annotations
Set type: protein domain
Association: protein-protein domain associations by sequence similarity to domain signatures
Measurement: association by computational motif search

Genes (14):
EPHA1, EPHA10, EPHA2, EPHA3, EPHA4, EPHA5, EPHA6, EPHA7, EPHA8, EPHB1, EPHB2, EPHB3, EPHB4, EPHB6

Set: Ephrin receptor, transmembrane domain
Link: https://www.ebi.ac.uk/interpro/entry/IPR027936
